# RPS6KA4 (ribosomal protein S6 kinase A4)

Organism: Homo sapiens
Source: KEA3, ARCHS4.coexp library
Content: genes co-expressed with the kinase across public RNA-seq samples

Co-expressed genes (300):
ABHD17A, ACTN1, ACTN4, ADAM15, AGRN, AKT1, AKT1S1, ANAPC2, ANKRD52, ANXA11, AP1S1, AP2A1, APH1A, ARAP1, ARF3, ARFGAP1, ARHGAP23, ARHGDIA, ARHGEF1, ARHGEF18, ARHGEF2, ATAD3A, ATP5F1D, ATXN2L, ATXN7L3,
BAG6, BAX, BCAR1, BCL9L, BLTP2, BOP1, BTBD2, CALR, CANT1, CAPN1, CAPN15, CAPNS1, CARM1, CCAR2, CCDC71, CD151, CDC37, CENPB, CEP170B, CHMP4B, CHPF2, CIZ1, CLASRP, CLCN7, CLPTM1,
CLUH, CNOT12, CORO1B, CPSF1, CSK, CSNK1G2, CTDNEP1, CTDSP1, DAZAP1, DCAF15, DDX54, DGCR2, DGKZ, DHX34, DHX37, DIAPH1, DLST, DNAJC5, DNM2, DRAP1, DUS1L, DVL1, EEF2, EFHD2, EHBP1L1,
EIF3B, EIF4G1, ELF4, ELK1, EML3, EPHA2, ERF, ERGIC1, ESRRA, FAM120A, FBRS, FBRSL1, FBXL19, FBXW5, FLII, FLNA, FURIN, GANAB, GCN1, GIPC1, GIT1, GNAI2, GNB1, GNB2, GRINA,
GRK2, GRK6, GSK3A, HDGF, HIRA, HNRNPL, HNRNPUL1, HNRNPUL2, HNRNPUL2-BSCL2, HSF1, IMPDH1, INCENP, INF2, INO80E, INPPL1, INTS1, IRAK1, IRF2BP1, ISY1-RAB43, ITGA3, ITPK1, ITPR3, KDM5C, KHSRP, KIAA2013,
KLF13, KLF16, LAMP1, LASP1, LENG8, LMF2, LMNB2, LRFN4, LRP10, LRP5, LRRC59, MAFK, MAP2K2, MAP3K11, MAP7D1, MAPKAPK2, MARK2, MAZ, MBOAT7, MED15, MED25, MGAT4B, MINK1, MLLT1, MOGS,
MPRIP, MROH6, MTA2, MVP, MYBBP1A, MYH9, MYO1C, MYO9B, MYOF, NACC1, NADK, NBEAL2, NCLN, NCOR2, NDOR1, NDST1, NELFB, NEURL4, NIBAN2, NOP9, NUCB1, OGDH, OGFR, OSBPL5, P4HB,
PACS1, PARP10, PBX2, PCNX3, PES1, PFKL, PGAP6, PHRF1, PIEZO1, PITPNM1, PKM, PKN1, PKP3, PLCB3, PLEC, PLEKHM2, PLXNB2, PNPLA6, PPP1R12C, PPP1R14B, PPP1R18, PPP1R9B, PPP6R1, PRKACA, PRKCSH,
PRR12, PRRC2A, PSMD3, PTPA, PTPN23, PXN, RAB1B, RAB35, RAB5C, RAD23B, RANGAP1, RAVER1, REPIN1, REXO1, RXRA, SACK1H, SART1, SBF1, SBNO2, SCAF1, SCRIB, SCYL1, SDF4, SEC16A, SEC61A1,
SEPTIN9, SF1, SF3A2, SH3BP1, SH3BP5L, SH3GL1, SLC16A3, SLC27A4, SLC2A4RG, SLC38A10, SLC4A2, SLC52A2, SMARCD2, SMG5, SNRNP70, SREBF1, SSH3, STAT6, STK11, STRN4, SUN2, SUPT6H, SYMPK, SZRD1, TAOK2,
TAP2, TBC1D9B, TCIRG1, TELO2, TFE3, TGFB1, TKT, TLE5, TLN1, TMEM259, TNFRSF1A, TNK2, TNRC18, TOR4A, TPD52L2, TRAF7, TRIM25, TRIM28, TRIM8, TSPAN17, TSSK5P, TTLL12, TYK2, U2AF2, UBE2M,
UBTF, UNC93B1, UPF1, USF2, USP19, USP5, VARS1, VASP, WDR1, WDR81, WDTC1, XAB2, XPO6, YKT6, ZBTB7B, ZC3H7B, ZDHHC5, ZDHHC7, ZDHHC8, ZMIZ2, ZNF316, ZNF598, ZNF787, ZNF865, ZYX
